Organism: Homo sapiens
Source: Rat Genome Database disease ontology annotations
Further genes annotated only to more specific terms: 398
Evidence codes: IAGP association of genotype and phenotype

Genes annotated directly (1):
- TRPV4 (transient receptor potential cation channel subfamily V member 4): IAGP from ClinVar

Disease: Foot Deformities
Alterations or deviations from normal shape or size which result in a disfigurement of the foot.
Identifier: DOID:9003938
Synonyms: Foot Deformity; Metatarsal Deformities; Metatarsal Deformity
Parent terms: is a musculoskeletal system disease
Child terms with annotated genes: Congenital Foot Deformities (390); Foot Deformities, Acquired (351); Hallux Varus (2); Hallux Valgus (19)
